Phenotype: chemical compound excretion: increased (3-mercaptohexanol)
Species: Saccharomyces cerevisiae S288C
Database: Saccharomyces Genome Database phenotype annotations
Parent terms: is a chemical compound excretion: increased

Genes whose perturbation gives this phenotype (1):
- STR3 (cystathionine beta-lyase STR3): overexpression, classical genetics, increased release of aromatic thiol, 3-mercaptohexanol PMID:21478306
